Organism: Homo sapiens
Source: ChEA3 tissue library, hematopoietic
Content: genes co-expressed with the factor in samples of this tissue

Co-expressed genes (300):
TOMM20P2, CTB-60E11.12, TRPA1, RP11-686D22.6, APBB1, THNSL1, SVIL2P, TRBJ1-3, IFITM4P, PFN1P9, MMP7, IDO1, BP-2171C21.2, LMTK2, SUCLA2P1, OR9G4, CCL19, PHAF1, UBD, ASNSP3, CCR7, LAMP3, ANKRD20A18P, CD274, MTND4LP31,
RP11-114F3.2, CHEK2P2, RPL39P29, SPOP, SLX1A, CRLF2, NELL2, TAP1, TRAF1, CFB, ITK, CTAGE9, ARIH2OS, CCL22, LAD1, IL4I1, SERPINB7, KCNH7, RP11-14I17.1, ULBP2, RAMP1, PGAM1P7, RP11-131M6.1, HLA-W, YRDC,
ALG1L3P, RETREG3, GBP1, ASNSP1, AF165138.7, TXN, EBI3, RP11-204M4.1, EEF1DP8, MSC, RP11-464I4.1, HLA-H, B2M, PDE4DIPP4, INSM1, CXCL13, TRBJ1-5, SYNGR2, TMSB4XP4, CD86, OPN1MW, COXFA4L3, XXBAC-BPG246D15.9, MMP12, USP34,
AANAT, NUB1, LSP1, ZNF449, CBR3, CD80, HLA-DQB1, HLA-DOB, ETV7, CCL8, SLX1B, ZSCAN22, SLC7A11, RP1-136J15.1, AC064836.3, TRGV2, WARS1, IFI30, DHX58, RP4-631H13.4, EDDM3CP, SYNRG, HLA-DQA2, BIRC3, NFYAP1,
RP11-1084A12.1, TRADD, HIVEP2, STMN1P1, CLUHP4, CD83, LRIT2, CYRIA, PZP, ADAMDEC1, TMSB4X, RP11-304F15.5, KRT19P2, CCL7, DTWD2, RP11-248E9.7, ETV3L, LAP3, MUPP, CRTAM, LDHAL6DP, C1QL3, HTATIP2, NIFKP9, S100A11,
CCL2, CXCL5, PRAMEF1, RP11-432M8.11, GBP5, RP11-655B23.1, ADAM19, GCGR, RASSF4, ARAP2, SLC26A9, LILRA3, STAT1, SLAMF7, CTSH, MTHFD2P6, CCNE1, PSMB8, GZMK, TARS1, ACP5, IGHV1OR16-3, CSF2RA, PLA2G7, ALDH2,
ARHGEF16, SLC23A1, LL0XNC01-73E8.1, ATP6V1E1, CXCL16, METTL4, HLA-DRB7, XXBAC-BPG541D20.6, PPA1, IFI35, TRPS1, XXBAC-BCX360G3.2, XXBAC-BPG554J19.2, TRAPPC11, MTATP6P15, ZBTB37, PIGHP1, CD3E, SPATA13, CAPZA2, RP11-728C8.1, RP11-383F6.1, PUDPP2, HAPLN3, BIN2,
SAMSN1, TDP1, VMO1, SLFN12L, SLAMF8, POLR3H, HCK, NHLH1, HLA-DRB1, OOSP1, RP11-353N4.5, ASS1P1, CCL5, AC136352.3, CHKB-CPT1B, IGHV1-12, ZBED2, APOBEC3G, HLA-DRB6, CD53, HLA-DRB3, KCNIP3, COP1P1, ATP5F1EP2, PSME2,
FABP5P7, CARD16, SUCLG1, AOAH, HLA-G, HLA-C, FCER1G, RP11-91P24.1, FPR3, MX1, SCFD1, NCCRP1, CYTIP, ZBTB32, ADI1, CYP27A1, FABP5, SERPIND1, PTPN1, ANAPC16, RP11-426L16.10, SQSTM1, ANXA6, ADORA2A, PNPT1,
RP11-27M5.1, MYL12A, PILRA, CRYBA1, RASL10B, NOL4L, FBXO32, RAB9A, RP11-1085N6.1, RP11-1378G18.1, CD1E, HLA-U, BIN2P1, NDUFA9P1, BRME1, EPSTI1, TYROBP, RP11-75L1.2, AK8, GPHRB, SH3RF3, RP11-170L3.4, ARPC5, RP11-432M8.17, ZNF891,
AC104308.2, UBE2L6, MYL6, IFITM2, CABIN1, PSMB9, FTH1P21, PPM1J, RP11-432M8.8, MGLL, FCGR2B, CCL24, GPR183, RP11-109G23.1, PXN, ACTBP11, SSU72L1, ANKRD20A9P, IGFLR1, PRAMEF36P, TYW3, S1PR1, DAPP1, TENT5B, CTB-56J15.1,
MSMP, USP33, ENTPD1, RP11-142L4.2, CD40, TMSB10, KYNU, KLC1, TMEM126B, ASMTL, ARGFX, BID, ALOX12B, MATK, TALDO1, SNN, HLA-A, RP4-590F24.1, DOK2, EHD4, GPAT4, IGSF6, ISCU, MVP, RAB31

Transcription factor: TRAFD1 (TRAF-type zinc finger domain containing 1)
